GO term: H3-H4 histone complex chaperone activity
Species: Macaca mulatta
Database: Gene Ontology annotations
Description: A histone chaperone that carries a H3-H4 histone complex.
Identifier: GO:0000510
Synonyms: H3-H4 histone carrier activity
Parent terms: is a histone chaperone activity
Aspect: molecular function
Evidence codes: IBA biological aspect of ancestor

Genes annotated directly (1):
- CHAF1A (chromatin assembly factor 1 subunit A): enables, IBA
